Exc L3-5 RORB LNX2 - Brain
Homo sapiens, Enrichr library HuBMAP ASCTplusB augmented 2022

Set type: marker genes of a cell type
Resource: https://hubmapconsortium.github.io/ccf-asct-reporter/

Genes (103):
- KCNJ14 (potassium inwardly rectifying channel subfamily J member 14)
- SPRYD4 (SPRY domain containing 4)
- PDE4C (phosphodiesterase 4C)
- ZNF774 (zinc finger protein 774)
- KIAA2012 (KIAA2012)
- ITK (IL2 inducible T cell kinase)
- ZNF37A (zinc finger protein 37A)
- MTRFR (mitochondrial translation release factor in rescue)
- AACS (acetoacetyl-CoA synthetase)
- CFAP251 (cilia and flagella associated protein 251)
- LRRC57 (leucine rich repeat containing 57)
- RP11-504P24.3
- SLC35D4 (solute carrier family 35 member D4)
- CDKL1 (cyclin dependent kinase like 1)
- CCDC125 (coiled-coil domain containing 125)
- RP11-231P20.2
- RSPH3 (radial spoke head 3)
- PXMP4 (peroxisomal membrane protein 4)
- SLC27A5 (solute carrier family 27 member 5)
- GSTO2 (glutathione S-transferase omega 2)
- SIGLEC15 (sialic acid binding Ig like lectin 15)
- MTO1 (mitochondrial tRNA translation optimization 1)
- PIGP (phosphatidylinositol glycan anchor biosynthesis class P)
- PUS7L (pseudouridine synthase 7 like)
- SERPINA10 (serpin family A member 10)
- METTL21A (methyltransferase 21A, HSPA lysine)
- GABPB2 (GA binding protein transcription factor subunit beta 2)
- STAMBPL1 (STAM binding protein like 1)
- HERC4 (HECT and RLD domain containing E3 ubiquitin protein ligase 4)
- LOC105377703
- INO80C (INO80 complex subunit C)
- FBXO48 (F-box protein 48)
- RRN3P3 (RRN3 pseudogene 3)
- CYB5R4 (cytochrome b5 reductase 4)
- PGBD4 (piggyBac transposable element derived 4)
- DENND2C (DENN domain containing 2C)
- TSPAN10 (tetraspanin 10)
- PPP5D1P (PPP5 tetratricopeptide repeat domain containing 1, pseudogene)
- CA5B (carbonic anhydrase 5B)
- NDUFA9 (NADH:ubiquinone oxidoreductase subunit A9)
- ADTRP (androgen dependent TFPI regulating protein)
- CYB5R5 (cytochrome b5 reductase 5 (putative))
- ZBTB25 (zinc finger and BTB domain containing 25)
- DUSP19 (dual specificity phosphatase 19)
- METTL8 (methyltransferase 8, tRNA N3-cytidine)
- ZC3H12D (zinc finger CCCH-type containing 12D)
- HYKK (hydroxylysine kinase)
- CATSPER2P1 (CATSPER2 pseudogene 1)
- ACOT11 (acyl-CoA thioesterase 11)
- TPK1 (thiamin pyrophosphokinase 1)
- TMEM116 (transmembrane protein 116)
- LOC105374971 (uncharacterized LOC105374971)
- CCL28 (C-C motif chemokine ligand 28)
- POLN (DNA polymerase nu)
- ABHD12B (abhydrolase domain containing 12B)
- TRABD2A (TraB domain containing 2A)
- ALG14 (ALG14 UDP-N-acetylglucosaminyltransferase subunit)
- BCAS4 (breast carcinoma amplified sequence 4)
- WHAMMP3 (WHAMM pseudogene 3)
- SLC35A3 (solute carrier family 35 member A3)
- SLC35E3 (solute carrier family 35 member E3)
- DTWD1 (DTW motif tRNA-uridine aminocarboxypropyltransferase 1)
- SH2D6 (SH2 domain containing 6)
- ZNF487 (zinc finger protein 487)
- DDHD1 (DDHD domain containing 1)
- HLA-L (major histocompatibility complex, class I, L (pseudogene))
- AAK1 (AP2 associated kinase 1)
- CMSS1 (cms1 ribosomal small subunit homolog)
- ZNF169 (zinc finger protein 169)
- LCLAT1 (lysocardiolipin acyltransferase 1)
- UBE3D (ubiquitin protein ligase E3D)
- EFCAB11 (EF-hand calcium binding domain 11)
- CLN5 (CLN5 lysosomal BMP synthase)
- LYRM7 (LYR motif containing 7)
- ETFBKMT (electron transfer flavoprotein subunit beta lysine methyltransferase)
- ANKRD42 (ankyrin repeat domain 42)
- FRA10AC1 (FRA10A associated CGG repeat 1)
- RAD51D (RAD51 paralog D)
- TAMM41 (TAM41 mitochondrial translocator assembly and maintenance homolog)
- DMAC2L (distal membrane arm assembly component 2 like)
- SRD5A1 (steroid 5 alpha-reductase 1)
- C2orf92 (chromosome 2 open reading frame 92)
- CEP43 (centrosomal protein 43)
- CCDC91 (coiled-coil domain containing 91)
- AP4S1 (adaptor related protein complex 4 subunit sigma 1)
- C12orf60 (chromosome 12 open reading frame 60)
- AGMAT (agmatinase (putative))
- RILPL2 (Rab interacting lysosomal protein like 2)
- MYCBPAP (MYCBP associated protein)
- MPV17L (MPV17 mitochondrial inner membrane protein like)
- SLC25A45 (solute carrier family 25 member 45)
- MYOM3 (myomesin 3)
- SYT15 (synaptotagmin 15)
- FBXL20 (F-box and leucine rich repeat protein 20)
- ATXN3 (ataxin 3)
- ZNF37BP (zinc finger protein 37B, pseudogene)
- MCTP2 (multiple C2 and transmembrane domain containing 2)
- MEIOC (meiosis specific with coiled-coil domain)
- MORN3 (MORN repeat containing 3)
- CRYBB2P1 (crystallin beta B2 pseudogene 1)
- GCC2 (GRIP and coiled-coil domain containing 2)
- SLC25A16 (solute carrier family 25 member 16)
- ZNF280D (zinc finger protein 280D)
